Organism: Macaca mulatta
Source: Gene Ontology annotations
Aspect: molecular function
Evidence codes: IEA electronic annotation

Genes annotated directly (1):
- PIPOX (pipecolic acid and sarcosine oxidase): enables, IEA

Further genes annotated to more specific terms (3):
MTG1, PAOX, SMOX

GO term: oxidoreductase activity, acting on the CH-NH group of donors, oxygen as acceptor
Catalysis of an oxidation-reduction (redox) reaction in which a CH-NH group acts as a hydrogen or electron donor and reduces oxygen.
Identifier: GO:0016647
Parent terms: is a oxidoreductase activity, acting on the CH-NH group of donors
Child terms with annotated genes: sarcosine oxidase activity (1); polyamine oxidase activity (3); L-pipecolate oxidase activity (1)
